Disease: homocarnosinosis
Species: Rattus norvegicus
Database: Rat Genome Database disease ontology annotations
Description: A gamma-amino butyric acid metabolism disorder that is characterized by an excess of homocarnosine in the brain and has material basis in a deficiency of serum carnosinase in its ability to hydrolyze homocarnosine.
Identifier: DOID:0060177
Synonyms: carnosinase deficiency; carnosinemia; homocarnosinase deficiency
Parent terms: is a gamma-amino butyric acid metabolism disorder; is a Metabolic Brain Diseases, Inborn
Evidence codes: ISO sequence orthology

Genes annotated directly (1):
- Cndp1 (carnosine dipeptidase 1): ISO from CTD PMID:4172777
